NMDA glutamate receptor activity
Macaca mulatta, Gene Ontology annotations

A cation channel that opens in response to binding by extracellular glutmate, but only if glycine or D-serine is also bound and the membrane is depolarized. Voltage gating is indirect, due to ejection of bound magnesium from the pore at permissive voltages.

Identifier: GO:0004972
Synonyms: N-methyl-D-aspartate selective glutamate receptor activity; NMDA receptor
Parent terms: is a glutamate-gated receptor activity; is a voltage-gated monoatomic ion channel activity
Aspect: molecular function
Evidence codes: IBA biological aspect of ancestor; IEA electronic annotation

Genes annotated directly (3):
- GRIN1 (glutamate ionotropic receptor NMDA type subunit 1): enables, IEA | contributes to, IBA; IEA
- GRIN3B (glutamate ionotropic receptor NMDA type subunit 3B): contributes to, IBA
- GRIN3A (glutamate ionotropic receptor NMDA type subunit 3A): contributes to, IBA | enables, IEA

Genes annotated directly: enables, IBA; IEA (4):
- GRIN2B (glutamate ionotropic receptor NMDA type subunit 2B)
- GRIN2C (glutamate ionotropic receptor NMDA type subunit 2C)
- GRIN2D (glutamate ionotropic receptor NMDA type subunit 2D)
- GRIN2A (glutamate ionotropic receptor NMDA type subunit 2A)
